reproductive system development
Gallus gallus, Gene Ontology annotations

The progression of the reproductive system over time from its formation to the mature structure. The reproductive system consists of the organs that function in reproduction.

Identifier: GO:0061458
Parent terms: is a system development
Child terms with annotated genes: male genitalia development (1); reproductive structure development (60)
Aspect: biological process
Evidence codes: IEA electronic annotation

Genes annotated directly (1):
- LRRC6 (leucine rich repeat containing 6): involved in, IEA

Further genes annotated to more specific terms (59):
- GATA3 (GATA binding protein 3)
- SALL1 (spalt like transcription factor 1)
- LRP2 (LDL receptor related protein 2)
- SLIT3 (slit guidance ligand 3)
- EIF2B2 (eukaryotic translation initiation factor 2B subunit beta)
- FGF9 (fibroblast growth factor 9)
- AMBRA1 (autophagy and beclin 1 regulator 1)
- C18orf63 (chromosome 18 open reading frame 63)
- NKX3-1 (NK3 homeobox 1)
- ADAM20 (ADAM metallopeptidase domain 20)
- ADAM20L (ADAM metallopeptidase domain 20-like)
- NPPC (natriuretic peptide C)
- KIT (KIT proto-oncogene, receptor tyrosine kinase)
- EIF2B5 (eukaryotic translation initiation factor 2B subunit epsilon)
- GATA4 (GATA binding protein 4)
- LHCGR (luteinizing hormone/choriogonadotropin receptor)
- SRD5A2 (steroid 5 alpha-reductase 2)
- ADAM32L1 (ADAM metallopeptidase domain 32-like 1)
- NR5A1 (nuclear receptor subfamily 5 group A member 1)
- TFAP2C (transcription factor AP-2 gamma)
- IRX5 (iroquois homeobox 5)
- WT1 (Wilms tumor 1)
- LEP (leptin)
- TGFB1 (transforming growth factor beta 1)
- ADAM32L2 (ADAM metallopeptidase domain 32-like 2)
- A0A8V1A4K2
- CEBPB (CCAAT/enhancer binding protein beta)
- SOX9 (SRY-box 9)
- INHBA (inhibin beta A subunit)
- GATA6 (GATA binding protein 6)
- SLIT2 (slit guidance ligand 2)
- ADAM32 (ADAM metallopeptidase domain 32)
- AMH (anti-Mullerian hormone)
- FSHR (follicle stimulating hormone receptor)
- CHD7 (chromodomain helicase DNA binding protein 7)
- NRIP1 (nuclear receptor interacting protein 1)
- TCF21 (transcription factor 21)
- QSOX2 (quiescin sulfhydryl oxidase 2)
- NR2F2 (nuclear receptor subfamily 2 group F member 2)
- NUP107 (nucleoporin 107)
- RARA (retinoic acid receptor alpha)
- GH (growth hormone)
- PKD1 (polycystin 1, transient receptor potential channel interacting)
- TGFB2 (transforming growth factor beta 2)
- FSHB (follicle stimulating hormone beta subunit)
- NPR2 (natriuretic peptide receptor 2)
- FZD4 (frizzled class receptor 4)
- TBX3 (T-box transcription factor 3)
- DMRT1 (doublesex and mab-3 related transcription factor 1)
- AR (androgen receptor)
- LHX1 (LIM homeobox 1)
- ADGRG1 (adhesion G protein-coupled receptor G1)
- CYP19A1 (cytochrome P450 family 19 subfamily A member 1)
- FGF8 (fibroblast growth factor 8)
- HYAL3 (hyaluronoglucosaminidase 3)
- STRA6 (stimulated by retinoic acid 6)
- MAMLD1 (mastermind like domain containing 1)
- SIX5 (SIX homeobox 5)
- EIF2B4 (eukaryotic translation initiation factor 2B subunit delta)
